Compound: CEE321
Species: Homo sapiens
Database: DGIdb

Targets (4):
- JAK1 (Janus kinase 1): inhibitor; GuideToPharmacology
- JAK2 (Janus kinase 2): inhibitor; GuideToPharmacology
- JAK3 (Janus kinase 3): inhibitor; GuideToPharmacology
- TYK2 (tyrosine kinase 2): inhibitor; GuideToPharmacology
